Organism: Canis lupus familiaris
Source: Gene Ontology annotations
Aspect: biological process
Evidence codes: IEA electronic annotation

Genes annotated directly: involved in, IEA (4):
OTUD3, OTUD6A, USP15, YOD1

GO term: protein K27-linked deubiquitination
A protein deubiquitination process in which a K27-linked ubiquitin chain, i.e. a polymer of ubiquitin formed by linkages between lysine residues at position 27 of the ubiquitin monomers, is removed from a protein.
Identifier: GO:1990167
Parent terms: is a protein deubiquitination
